Organism: Homo sapiens
Source: miEAA, miRWalk GO mature

microRNAs (20):
hsa-miR-1-3p, hsa-miR-26b-5p, hsa-miR-769-3p, hsa-miR-15a-5p, hsa-let-7b-5p, hsa-miR-361-5p, hsa-miR-130b-3p, hsa-miR-455-3p, hsa-miR-155-5p, hsa-miR-16-5p, hsa-let-7c-3p, hsa-miR-30a-5p, hsa-miR-423-5p, hsa-miR-128-3p, hsa-miR-374b-5p, hsa-miR-18a-3p, hsa-miR-1226-5p, hsa-miR-30c-5p, hsa-miR-19b-3p, hsa-miR-221-3p

microRNA set: GO0016469 proton transporting two sector atpase complex
